# NOTO

Organism: Homo sapiens
Source: miEAA, miRTarBase mature

microRNAs (19):
hsa-miR-7160-5p, hsa-miR-6884-5p, hsa-miR-4768-3p, hsa-miR-7977, hsa-miR-1827, hsa-miR-5588-3p, hsa-miR-6746-5p, hsa-miR-4722-5p, hsa-miR-940, hsa-miR-485-5p, hsa-miR-6808-5p, hsa-miR-2114-5p, hsa-miR-4649-3p, hsa-miR-665, hsa-miR-3929, hsa-miR-6771-5p, hsa-miR-4478, hsa-miR-423-3p, hsa-miR-6893-5p
